Organism: Macaca mulatta
Source: Gene Ontology annotations
Aspect: cellular component
Evidence codes: IEA electronic annotation

Genes annotated directly (2):
- ITGB1: part of, IEA
- ITGA3: part of, IEA

GO term: integrin alpha3-beta1 complex
An integrin complex that comprises one alpha3 subunit and one beta1 subunit.
Identifier: GO:0034667
Synonyms: alpha3-beta1 integrin complex; VLA-3 complex
Parent terms: is a integrin complex
